ZNF628 (zinc finger protein 628)
Homo sapiens, ChEA3, ARCHS4 co-expression library

Content: the 300 genes whose expression follows the factor's most closely across public RNA-seq samples

Co-expressed genes (300):
FBRS, ZNF865, PRR12, SCAF1, AP2A1, REXO1, CSNK1G2, ERF, GOLGA6L7, NACC1, TSSK2, SPATA3, SF3A2, PCSK4, FBRSL1, CIC, PRRC2A, SMKR1, SF1, INTS1, GOLGA6L2, PPP6R1, ZNF787, STPG3, GOLGA6L22,
KLF16, CCDC188, SMCP, ZNF598, UBQLN3, SPPL2C, HOMER2P2, ACSBG2, NCOR2, SLC16A6P1, GARIN5B, SORBS3, FAM187B, ZNF646, H1-7, ACTRT2, PCNX3, TPPP2, BCL9L, TNRC18, RNF151, PRR30, AKT1S1, BPIFA3, U2AF2,
RAVER1, GOLGA6L6, CAPN15, RANGAP1, GOLGA6D, MEX3D, GOLGA6L3P, TSSK1B, ACTL7B, DNAJB8, VN1R32P, CARM1, SLC2A4RG, CCDC196, SCRIB, IRF2BP1, TCP11, TMEM259, PPP1R12C, GOLGA6L5P, UBALD1, HCFC1, GOLGA6L10, LRFN4, TSSK6,
CIMAP1D, FBXL19, ZMIZ2, GTF2IP20, PTPN23, MED25, GNB2, SPATA31F1, ARHGDIA, VARS1, CFAP144P1, SLC4A2, TBC1D3B, FSCB, SPATA31D5P, KIF2B, PGK2, PRKCSH, RARA, AKAP1, CCDC185, CHERP, BAG6, HNRNPUL1, GOLGA6B,
ODF1, TRAF7, DUSP21, TBC1D28, SPATA31A1, PROCA1, IRAK1, CENPB, TBC1D3P1, PRM3, CLUH, ZDHHC19, CCDC9, STRN4, GARIN6, TRIM28, GARIN1B, HLA-F, ADAM6, DNAJC4, DCAF15, PRNT, UBL4B, SRRM5, MLLT1,
GARIN3, TOR4A, KMT2B, ZC3H18, RNF44, TMCO5B, ANAPC2, SLC25A1P3, TXNDC2, PRM2, TMEM191A, PKN1, SPATA31A5, TBC1D3P2, HNRNPL, GOLGA2P6, GATAD2A, WIZ, EIF4G1, NELFB, SPZ1, MAZ, GOLGA6L17P, TTC7A, SETD1A,
MAP2K2, DVL1, UPF1, FNDC8, MS4A14, ZDHHC8, PELP1, TESK1, AGRN, DNM2, ATAD3A, RAB35, RPS6KA4, ZCCHC13, SYMPK, HOMER2P1, ATXN2L, TRIM42, PGAP6, EVX2, GRINA, SBNO2, UBQLNL, TMEM191C, CABS1,
SART1, RAB11FIP5, PIEZO1, BOD1L2, NDOR1, CLASRP, SPATA31C2, SACK1H, DYRK1B, ZNF777, SLFNL1, OGFR, NRARP, REPIN1, CDC42EP1, MTA1, SF3A1, SPATA31D1, TMEM63B, MROH5, PPP1R2C, PNPLA6, LZTS2, FUNDC2P2, CPSF1,
STK11, EPN1, ATXN7L3, MAP3K11, FBXW5, PFN3, RAI1, INPPL1, NCLN, RFX1, CNOT3, TAOK2, NUP210P1, LMNTD2, PHRF1, PITPNM1, LELP1, BTBD2, PPP1R9B, SPATA31F2P, SREBF1, LENG8, SZRD1, UBE2M, HSF1,
CTDNEP1, GPR137, PHF1, TPD52L3, ZBTB7B, GARIN4, MARK2, LMNB2, CST8, PKD1P1, ZBTB47, CCDC54, MAFK, ACTN4, POM121, ETNK2, MOGS, ZNF703, POLRMT, ATN1, PRPF19, GTF2F1, ATP6V0C, SBF1, WDTC1,
DUS1L, TNP1, SEPTIN9, CPTP, MAP7D1, CAMTA2, SRCAP, TBC1D10B, DHX37, FOXO6, PLXNB2, SPATC1, ARHGAP23, MED15, NPIPB4, ACTRT1, OR2H1, SDF4, PCBP1, RNASEH1P2, GSK3A, PSMD3, BOP1, TBC1D3G, ELK1,
XAB2, TMEM191B, DAZAP1, SPATA31A3, PLEC, H1-9P, MROH6, CEP170B, ACTL9, RAB1B, ARHGAP35, POLD1, SPATA31D3, SPATA31E1, MEX3B, CSNK1D, KIAA2013, GTF2IP12, SH3GL1, MGAT4B, DHX34, GRK2, H1-10, ZNF768, ARFGAP1
